barbed-end actin filament capping
Xenopus laevis, Gene Ontology annotations

The binding of a protein or protein complex to the barbed (or plus) end of an actin filament, thus preventing the addition, exchange or removal of further actin subunits.

Identifier: GO:0051016
Synonyms: barbed-end actin capping activity; barbed-end F-actin capping activity; plus-end actin filament capping activity; plus-end F-actin capping activity
Parent terms: is a actin filament capping
Aspect: biological process
Evidence codes: IEA electronic annotation

Genes annotated directly: acts upstream of or within, IEA (7):
capzb.S, capza2.L, capzb.L, capza1.L, gsn.L, gsn.S, capza2.S
